Organism: Homo sapiens
Source: Harmonizome dataset GEO Signatures of Differentially Expressed Genes for Diseases
Set type: disease perturbation
Association: gene-disease associations by differential expression of gene following disease perturbation
Measurement: gene expression by microarray

Increased expression (300):
ADSS2, SERPINA10, MAPKAPK2, KLHL27, ELF3, RPIA, NHLH1, FYRD1, P2RX4, ZC3HC1, RSL1D1, EIF4A3, HAX1, LANCL1, MYD88, AKR1B1, EGFR, NME6, LRRC59, EZH1, MLX, LAMA5, ZNHIT1, CHUK, EIF2B1,
MAP1LC3B, RBM17, ANAPC16, LSG1, SNIP1, IGF1, SFPQ, SEC61A1, TMEM176B, SLC35E1, BECN1, PRADC1, PTPN2, SCAMP3, TBK1, SRPRA, ATP1B3, TBC1D15, PLXNB2, LLGL2, PIM1, PSMA3, SNU13, HSPA4, VRK3,
QDPR, METTL1, TAF8, IFT20, RNASEK, GJA8, ETF1, PCYOX1, CUL1, TMEM179B, MYPOP, TM2D2, DOCK5, DDX18, LARP4B, WSB2, F11R, SF3A3, SURF1, GTF2B, TRABD, BMAL1, UNC50, BYSL, SLC39A9,
RFC3, ANG, HOXC9, LY6E, PSMB5, CDK2AP2, HNRNPH2, SEC11A, SRSF10, TMEM141, TXNRD1, HAP1, MAT2A, PGLS, IMPDH2, DCAF11, DUS1L, PRKCSH, SLC12A1, APCS, AGPAT3, VMP1, PPP4R2, PSMC2, RAB10,
BIRC2, ETFDH, TMEM131, RPS5, IDS, MICOS13, SACK1G, SS18L2, EIF2B5, GORASP2, DNTTIP2, RPS7, GLO1, CPT2, MANF, PRAP1, NUDT4, PSME3IP1, GCK, LRBA, CYP4A22, MRPS18A, NSUN2, SLC35B2, NOP10,
TSKU, LIFR, PEX6, IVNS1ABP, DAZAP2, STT3B, TIMM23, RUVBL2, PPP6C, PNO1, GALNT4, UMPS, COQ9, LMNA, RAB11A, PPIB, TOR1AIP2, ZFTRAF1, COLGALT1, MYDGF, NUCKS1, EPCAM, POLD4, CENPI, NDFIP2,
USP9X, ARPC1A, CACNG1, UBE2N, MNAT1, NOP16, UBA1, NECTIN2, S100A3, PARD6G, WARS1, WDR45, PEX2, SSR3, ATP5IF1, JAK2, CEBPZ, RAB4B, CHERP, PIP5K1A, SEM1, UTP18, CMIP, DERL1, MAPK8IP3,
CDC42SE2, LEMD2, PSMA2, NEDD8, EDEM2, TNPO2, RAB11FIP5, UBAC2, TMEM165, AP1AR, MAFG, MRPL20, BZW2, CSNK2A2, DNAJA3, BACC1, TYRO3, VARS1, RPS25, PI4K2A, PPP2R5A, PSMA1, CCNE1, SEC23B, USP6NL,
DDB1, GPAM, AZGP1, MRPL58, OS9, PROM1, ITM2C, CHMP6, LRRFIP1, SERPINB6, REG3A, ARL2BP, DNAJC1, NACA, FICD, LENG9, GOLGA4, PSMA7, PSMD4, INO80C, MTOR, NINJ1, COL9A1, VPS4A, IDH1,
HBS1L, LPP, CTSV, FERMT2, RCL1, SURF4, NAE1, MPG, CINP, B3GALT6, ACTG1, MAP3K3, HDAC7, RPL10A, SLMAP, SOCS3, EPN1, NIT1, RNASEH2C, TMC6, HTR7, NOP58, USO1, HNRNPD, MYO1D,
IGF2, ACADL, FGL2, MYO10, TMOD3, SRA1, PPP1R14B, RARS1, HM13, CSN3, MTNR1A, PSME4, DHX40, PARL, EIF5A, CASK, BMP8A, USP48, REG3G, ORC4, ARMC10, FTO, MDH2, SMARCA5, NIPA2,
ONECUT1, ZNF35, JTB, CPOX, SLC4A7, SELENOF, TST, GTF2A2, ZNF148, TPRG1L, PPP6R3, FOXP2, PSMA6, SSR2, AGAP3, PPP4C, DDX47, LDHAL6A, DDX39B, PSMD11, RNF20, SAT1, SBDS, ITCH, NMI

Decreased expression (300):
SRPRB, RNF149, SOD2, YBX1, STUB1, ASAH1, JARID2, YJU2, PRKCD, MATK, TSLIG2, PSMA5, WDR75, SLC16A2, MRPL48, SPOP, GBX2, FKBP1A, CAT, APIP, SHD, SLC35B1, SF3B3, TANC1, CADPS2,
HDGF, DLG3, FSTL1, RSU1, TTR, PSMC3, NFIX, FIBP, C9orf72, CHCHD3, MIEN1, KLC1, SLC4A2, STOML2, MRPL40, ZMYM4, CYC1, KCNK1, TNNI2, GDI2, UBL3, TLN1, REXO1, MYH7, CDC50A,
TMPO, MAPK8, ORC1, CYTIP, PITPNM1, FAM13B, TTC17, DEF8, TIMP3, SCOC, TM7SF2, DHRS7, SIAH2, CSDE1, PTH, DUSP12, EPN2, SLC66A2, UBE2O, ODC1, PCSK6, SELP, GGA2, BIRC6, NR1D1,
NDST2, SMAD6, MPP1, TARS2, FMO5, BMP7, EVL, NDUFA2, GCSH, IGF2BP2, RRAGC, SQSTM1, NFYC, VPS37B, CELSR2, GAMT, HADH, NDUFB3, HAUS3, CSF1, TWSG1, ENPEP, PSMD13, UPK3B, CTSB,
IFIT2, PLPP3, APP, LUM, APH1A, RRP9, ZKSCAN3, NAXE, CFAP107, CAMK2N2, SNX2, SLC1A1, FOXM1, TENT5A, NUDT16L1, SFR1, LAMP1, SND1, CSAD, RBL1, FABP7, GNAZ, AGTRAP, ATF3, DGUOK,
WDR5, NPC1, HSD17B8, ERAL1, CLN6, RRP1B, UTP20, AMZ2, THUMPD3, BGN, POLR3D, ANKRD11, ALAD, PARP16, CCN5, HERC1, GAS6, IARS1, RPUSD4, HSPA14, BIN1, RAB8B, GRIK1, YIPF4, CNIH2,
GUCA1A, AKTIP, VEGFB, RFC2, CDT1, FAM107B, UBAP1, SFXN2, IFI30, FZD9, SHF, MED14, ANTKMT, ITM2B, CARHSP1, WWTR1, SORBS1, FKBP2, PTGES2, SIAH1, MTX2, WDR77, CHCHD2, IGFBP4, CDS2,
MMP12, PAWR, TOP1, TIPRL, ANXA5, NDUFA5, PADI2, CHCHD7, ANAPC2, ALDOA, SDR42E1, VAMP2, MINPP1, WDR81, POU5F1, SPARCL1, BUB3, PHB1, PPL, MTHFD2, RBM38, RBPJ, DKK3, LAPTM5, BSG,
ISLR, PAQR7, SGPL1, TCF4, ERO1B, CYP17A1, DYNLL2, TTC27, MTMR9, SNAPIN, SEC62, CLTC, ALDH2, NDUFB8, TSC2, CANT1, CENPK, RPTN, RFNG, BICDL1, UBQLN4, MAP2K4, SIRPA, ATP6V0C, NUDCD3,
TMED10, NTHL1, CLIP1, ARFGEF2, NXF1, TAMALIN, CNOT1, CETN3, CDHR5, PRSS1, CD59, GIPC1, DYRK1A, AOX1, SOWAHC, NDUFA3, PDZK1, TMEM121B, FKBP9, LDAH, H2BC10, AOPEP, GLG1, ATP6V0B, NUP85,
HLA-DRA, G3BP1, IYD, SEPHS1, FBN1, RNASEH2A, CHD8, ELOA, PSPH, TMEM59, KCNE5, GATA2, RBM4B, PRELID1, DDOST, PRMT6, MRPL28, TMEM185A, ST8SIA2, CALU, PPIA, IFIH1, PRKACA, ACAA2, IL1RN,
OR4C3, GHITM, YWHAQ, GATA5, CHKA, RNF5, P4HA1, ATXN10, FAM20C, CPN1, MIDN, SSTR1, SBNO1, COL5A2, GNAI2, PARP1, CLPS, POLR3A, RFC1, GOLGA3, PTCH1, JUN, AGL, LHX8, GSTM1

Set: Cystic Fibrosis_Pancreas_GSE769
Study: GSE769
Link: http://www.ncbi.nlm.nih.gov/geo/query/acc.cgi?acc=GSE769
